Organism: Homo sapiens
Source: Probes & Drugs

Targets (11):
- DRD1 (dopamine receptor D1): biochemical pActivity 6.1
- ADRA1D (adrenoceptor alpha 1D): biochemical pActivity 7.44
- HTR3A (5-hydroxytryptamine receptor 3A): biochemical pActivity 6.22
- HTR3B (5-hydroxytryptamine receptor 3B): biochemical pActivity 6.22
- HTR2A (5-hydroxytryptamine receptor 2A): biochemical pActivity 6.52
- DRD2 (dopamine receptor D2): biochemical pActivity 7.0
- HTR1B (5-hydroxytryptamine receptor 1B): biochemical pActivity 5.85
- HTR2C (5-hydroxytryptamine receptor 2C): biochemical pActivity 5.82
- ADRA1B (adrenoceptor alpha 1B): biochemical pActivity 7.44
- ADRA1A (adrenoceptor alpha 1A): biochemical pActivity 7.44
- HTR1A (5-hydroxytryptamine receptor 1A): biochemical pActivity 9.1

Compound: ICX5608976
